Organism: Homo sapiens
Source: Harmonizome dataset Pathway Commons Protein-Protein Interactions
Set type: interacting protein
Association: protein-protein associations from low-throughput or high-throughput protein-protein interaction data
Measurement: association by data aggregation

Genes (20):
RIMKLB UBC SRA1 ACP5 JPT2 BPGM WWP2 SOX8 DTX1 ONECUT1 RPL7L1 SOX10 UBE2I TRMT13 RBM15B NAB2 MED31 HCFC1 NDUFS2 NFATC1

Gene set: EGR2
early growth response 2. The protein encoded by this gene is a transcription factor with three tandem C2H2-type zinc fingers. Defects in this gene are associated with Charcot-Marie-Tooth disease type 1D (CMT1D), Charcot-Marie-Tooth disease type 4E (CMT4E), and with Dejerine-Sottas syndrome (DSS). Multiple transcript variants encoding two different isoforms have been found for this gene. [provided by RefSeq, Oct 2008] (NCBI Entrez Gene Database, 1959)
Link: http://www.ncbi.nlm.nih.gov/gene/1959
